# NBAS

Organism: Homo sapiens
Source: Harmonizome dataset Pathway Commons Protein-Protein Interactions
Set type: interacting protein
Association: protein-protein associations from low-throughput or high-throughput protein-protein interaction data
Measurement: association by data aggregation

neuroblastoma amplified sequence. This gene encodes a protein with two leucine zipper domains, a ribosomal protein S14 signature domain and a Sec39 like domain. The protein is thought to be involved in Golgi-to-ER transport. Mutations in this gene are associated with short stature, optic nerve atrophy, and Pelger-Huet anomaly. [provided by RefSeq, Oct 2012] (NCBI Entrez Gene Database, 51594)

Genes (10):
CKAP5, ZW10, OLFM2, UBC, KNTC1, HNF4A, SCFD2, C19orf25, ZWILCH, RINT1

Link: http://www.ncbi.nlm.nih.gov/gene/51594
